Relations of Homo sapiens LINC00696 in curated interaction databases, through Pathway Commons

LINC00696 interacts with MAP1LC3A (IntAct/BioGRID) [PMID 35044719].